Organism: Rattus norvegicus
Source: Rat Genome Database disease ontology annotations
Evidence codes: ISO sequence orthology

Genes annotated directly (4):
- Prkaca (protein kinase cAMP-activated catalytic subunit alpha): ISO PMID:27027723
- Ca12 (carbonic anhydrase 12): ISO PMID:28304380
- Ctnnb1 (catenin beta 1): ISO PMID:19101982
- Fgfr1 (Fibroblast growth factor receptor 1): ISO PMID:24925055

Disease: fibrolamellar carcinoma
A hepatocellular carcinoma characterized microscopically by laminated fibrous layers interspersed between the tumour cells. The polygonal, deeply eosinophilic tumor cells arise in non-cirrhotic livers.
Identifier: DOID:5015
Synonyms: fibrolamellar hepatocellular carcinoma; fibrolamellar variant of hepatocellular carcinoma; hepatocellular carcinoma (fibrolamellar variant); oncocytic hepatocellular tumor
Parent terms: is a hepatocellular carcinoma
Child terms with annotated genes: mixed fibrolamellar hepatocellular carcinoma (1)
